# MED16 (mediator complex subunit 16)

Organism: Homo sapiens
Source: GTRD 20.06
Method: at least one ChIP-seq meta-cluster of the factor in the promoter, -1000 to +100 bp from the transcription start site

Bound genes (55):
- LOC124904634 (U1 spliceosomal RNA)
- ENSG00000206828
- C12orf57 (chromosome 12 open reading frame 57)
- HSPE1 (heat shock protein family E (Hsp10) member 1)
- ENSG00000225760
- RNU1-1 (RNA, U1 small nuclear 1)
- RNVU1-28 (RNA, variant U1 small nuclear 28)
- AC245014.3
- LINC00869 (long independently transcribed non-coding RNA 869)
- MIR5188 (microRNA 5188)
- ENSG00000245958
- UBC (ubiquitin C)
- PRECSIT (p53 regulated carcinoma associated Stat3 activating long intergenic non-protein coding transcript)
- AL137802.2
- RNU5E-6P (RNA, U5E small nuclear 6, pseudogene)
- RNVU1-19 (RNA, variant U1 small nuclear 19)
- VMP1 (vacuole membrane protein 1)
- GBA1 (glucosylceramidase beta 1)
- RNU1-2 (RNA, U1 small nuclear 2)
- LOC124900275 (extensin-like)
- CHAC1 (ChaC glutathione specific gamma-glutamylcyclotransferase 1)
- HSPE1-MOB4 (HSPE1-MOB4 readthrough)
- RNU5A-8P (RNA, U5A small nuclear 8, pseudogene)
- ENSG00000255568
- CUEDC1 (CUE domain containing 1)
- BHLHE40 (basic helix-loop-helix family member e40)
- STC2 (stanniocalcin 2)
- ABCC3 (ATP binding cassette subfamily C member 3)
- SNORD118 (small nucleolar RNA, C/D box 118)
- HSPD1 (heat shock protein family D (Hsp60) member 1)
- AC084018.2
- RNU7-1 (RNA, U7 small nuclear 1)
- GTF2IP12 (general transcription factor IIi pseudogene 12)
- RNU5E-4P (RNA, U5E small nuclear 4, pseudogene)
- H1-0 (H1.0 linker histone)
- ENSG00000253552
- TRIB3 (tribbles pseudokinase 3)
- KDM3B (lysine demethylase 3B)
- MALAT1 (metastasis associated lung adenocarcinoma transcript 1)
- TAGLN2 (transgelin 2)
- ENSG00000263934
- LOC105371773 (uncharacterized LOC105371773)
- RNVU1-14 (RNA, variant U1 small nuclear 14)
- SAMD11 (sterile alpha motif domain containing 11)
- RNU5F-1 (RNA, U5F small nuclear 1)
- RCAN1 (regulator of calcineurin 1)
- AC084346.1
- LINC01775 (long independently transcribed non-coding RNA 1775)
- AC005920.1
- BX284668.6
- AL353803.4
- RHOBTB3 (Rho related BTB domain containing 3)
- BRWD1 (bromodomain and WD repeat domain containing 1)
- TBL1XR1 (TBL1X/Y related 1)
- KMT2A (lysine methyltransferase 2A)
